# SVOP

Organism: Homo sapiens
Source: miEAA, miRTarBase mature

microRNAs (105):
hsa-miR-4667-3p, hsa-miR-4328, hsa-miR-548y, hsa-miR-6741-3p, hsa-miR-4659b-5p, hsa-miR-3176, hsa-miR-6852-5p, hsa-miR-548am-5p, hsa-miR-548g-5p, hsa-miR-2115-5p, hsa-miR-650, hsa-miR-548a-5p, hsa-miR-548i, hsa-miR-548ay-5p, hsa-miR-548aj-5p, hsa-miR-4668-5p, hsa-miR-219b-3p, hsa-miR-1247-3p, hsa-miR-5001-3p, hsa-miR-3121-5p, hsa-miR-570-3p, hsa-miR-4769-3p, hsa-miR-122-3p, hsa-miR-559, hsa-miR-4537,
hsa-miR-548ad-5p, hsa-miR-129-5p, hsa-miR-6791-3p, hsa-miR-6744-3p, hsa-miR-23a-5p, hsa-miR-6817-5p, hsa-miR-6749-3p, hsa-miR-6890-3p, hsa-miR-548ab, hsa-miR-4638-5p, hsa-miR-3972, hsa-miR-1343-3p, hsa-miR-548ar-5p, hsa-miR-4727-5p, hsa-miR-548ap-5p, hsa-miR-570-5p, hsa-miR-4301, hsa-miR-3612, hsa-miR-6783-3p, hsa-miR-455-3p, hsa-miR-6511a-5p, hsa-miR-6878-3p, hsa-miR-4329, hsa-miR-6792-3p, hsa-miR-548x-5p,
hsa-miR-939-3p, hsa-miR-6516-5p, hsa-miR-548au-5p, hsa-miR-548ak, hsa-miR-1304-3p, hsa-miR-5590-5p, hsa-miR-4524b-3p, hsa-miR-548w, hsa-miR-1470, hsa-miR-548c-5p, hsa-miR-1202, hsa-miR-548d-5p, hsa-miR-6829-3p, hsa-miR-4659a-5p, hsa-miR-4524a-3p, hsa-miR-4796-5p, hsa-miR-7162-5p, hsa-miR-548b-5p, hsa-miR-548h-5p, hsa-miR-193b-3p, hsa-miR-2276-3p, hsa-miR-23b-5p, hsa-miR-1827, hsa-miR-548n, hsa-miR-548ae-5p,
hsa-miR-6778-3p, hsa-miR-6850-3p, hsa-miR-4284, hsa-miR-3194-5p, hsa-miR-3922-3p, hsa-miR-4757-5p, hsa-miR-302f, hsa-miR-548j-5p, hsa-miR-6796-3p, hsa-miR-1910-3p, hsa-miR-548ai, hsa-miR-516a-3p, hsa-miR-516b-3p, hsa-miR-4469, hsa-miR-3194-3p, hsa-miR-510-3p, hsa-miR-6836-3p, hsa-miR-548bb-5p, hsa-miR-4776-3p, hsa-miR-6742-3p, hsa-miR-3156-3p, hsa-miR-6499-3p, hsa-miR-548aq-5p, hsa-miR-4691-5p, hsa-miR-193a-3p,
hsa-miR-532-3p, hsa-miR-548o-5p, hsa-miR-660-3p, hsa-miR-548as-5p, hsa-miR-4768-3p
